Organism: Mus musculus
Source: miEAA, TransmiR Transcription factors precursor

microRNAs (64):
mmu-mir-101a mmu-mir-101c mmu-mir-22 mmu-mir-1249 mmu-mir-3062 mmu-mir-5623 mmu-mir-7017 mmu-mir-7081 mmu-mir-6236 mmu-mir-7683 mmu-mir-6928 mmu-mir-6921 mmu-mir-207 mmu-mir-331 mmu-mir-6915 mmu-mir-5617 mmu-mir-6979 mmu-mir-6996 mmu-mir-12191 mmu-mir-210 mmu-mir-3971 mmu-mir-6963 mmu-mir-144 mmu-mir-7668 mmu-mir-6539
mmu-mir-707 mmu-mir-7082 mmu-mir-5104b mmu-mir-7038 mmu-mir-6397 mmu-mir-6399 mmu-mir-7231 mmu-mir-8112 mmu-mir-6999 mmu-mir-6905 mmu-mir-6922 mmu-mir-12196 mmu-mir-1931 mmu-mir-6418 mmu-mir-7011 mmu-mir-8102 mmu-mir-7020 mmu-mir-6978 mmu-mir-7008 mmu-mir-128-1 mmu-mir-5135 mmu-mir-7023 mmu-mir-8098 mmu-mir-6913 mmu-mir-5113
mmu-mir-12193 mmu-mir-7678 mmu-mir-5124a mmu-mir-1198 mmu-mir-6916 mmu-mir-6914 mmu-mir-7000 mmu-mir-7048 mmu-mir-6988 mmu-mir-6541 mmu-mir-451a mmu-mir-6927 mmu-mir-7084 mmu-mir-1956

microRNA set: Nr1h3
